Organism: Homo sapiens
Source: TargetScanHuman 8.0
Method: default predictions from seed matches in 3' UTRs; a lower score predicts stronger repression

Cumulative weighted context++ score -0.4 or lower (156):
FBXO28, HPGD, MBNL1, KCNJ6, KIRREL3, RBM47, MOSPD1, SNX4, GALNT3, KCTD9, IRAG1, RGS17, SGCZ, VAMP7, PPP1CC, HAPLN1, BRCC3, SERP1, KLF9, YEATS4, COA1, TMX1, AP1S2, MYORG, LHFPL6,
GNAI2, NHLRC3, ZWILCH, INTS6, NUP50, CDC42SE2, HIVEP1, SPSB1, OTP, LMO3, SH3D19, KCNIP3, LYSMD3, PTP4A1, ST8SIA5, SSR3, NPY1R, ABRAXAS2, PRKG1, RAB8A, UBE2H, SHC4, PLXNC1, SHANK2, PLGRKT,
TPD52, TUB, PPP1CB, LRIG1, INSYN2A, POC1B-GALNT4, RIC3, KIAA0040, TFAP2E, MINDY2, GPR161, PLCG1, SYCE3, COMMD8, HECTD2, UBN2, MDGA2, GPR63, RNF114, WASL, TOB1, SPI1, SYT13, UQCR10, GNG3,
OBI1, AIF1L, ZNF654, RHOBTB1, TRMT9B, RABGAP1L, FUT9, VOPP1, NEBL, BMI1, STAM2, ANKRD40, SHISA6, RET, GLCE, C7orf25, PLCL2, NCAN, RPP25, PALM2AKAP2, SNTB2, FHL5, KLHL29, TPBGL, SKAP1,
PTPRA, L3MBTL3, VASH2, DCBLD2, KCNK12, ADIPOR2, CTC-360G5.1, MIER3, RPS6KA3, FAM162B, TAF11, PIEZO2, C3orf70, TSPAN3, SCRT1, RNF103, KCNK15, GABRB2, ZMAT4, METTL21A, PCLO, NMT2, MDGA1, LYPD6B, CCDC89,
SFMBT1, VWC2, COMMD3-BMI1, PPP2R5A, RNF139, ONECUT2, MCF2, VAT1, SLC6A1, SLC24A4, SLC17A6, TNC, TSHZ2, FAM3C, GREM1, INSYN2B, RCBTB1, SAMD12, CHST8, RNF41, MED17, JMY, RPS6KA6, AKAP19, ITM2C,
RASSF2, B3GAT1, SERPINI1, ACTN1, GPR45, TMEM25

Score from -0.4 to -0.2 (410):
SOST, DOLPP1, DNAJC3, S1PR3, ARF6, TAC1, MTMR1, SH3RF1, SV2A, FRMD6, KLF12, PHETA1, TACC1, EPS8, FZD4, PPP4R3B, C6orf62, VSIG10, LMNB1, FGD4, RYBP, MSL2, NECAB1, FAM20B, KCNT1,
RNF220, SSR1, PLD5, FAM13A, MARCHF4, TXNDC5, FAAP100, RPS6KB1, LRRN1, TRPC3, LPCAT1, ZNF202, NAPEPLD, HNRNPA3, THSD7A, SMPD3, LARP4B, SPRED1, ARAF, GAB2, TMEM151A, SLC35B2, POLD3, LHX4, MTF2,
GET4, HCN3, USP34, RORB, RAB33B, ARID4B, CLDN2, SPOCK3, GOLT1B, SERTAD4, NF2, ZNF609, MITF, DCX, ZEB2, TRIM71, FGFR2, GRIP1, SOCS3, FLNC, SMUG1, CREBZF, MVB12B, KLHL25, B3GAT2,
NFIA, PLPP3, SMCHD1, ZNF462, TLK2, SH3KBP1, SOCS7, ZBTB41, CTD-2207O23.12, PURA, RCC1, FLRT3, TTC39C, NFATC3, TCF12, FBXL2, HNRNPC, BTG2, TMEM123, CTNNA2, NECTIN1, SLC6A17, SHOC2, DLG2, EBF3,
KLHDC8A, ZNF518B, ARK2C, CPNE8, NRXN3, GNAS, MTMR12, EPHA8, SMYD1, ANKRD44, CLNK, TMED8, IDH3A, CDH2, UBQLN2, GRM3, DHX29, TMEM163, FSBP, SLC16A14, HOXA1, SLC12A2, BICD1, RP11-302B13.5, PCMTD2,
ERGIC2, DYNC1I2, BEND3, ANKRD34A, KIT, BMP5, GPAM, C6orf120, HLF, CTNND2, BCL9, SLC38A1, PLPPR4, KAT8, JADE1, LMO7, WASF3, PAK3, ITSN1, NHSL3, HOOK1, ZNF583, AL626787.1, MBD6, GAN,
ONECUT3, GALNT4, EXOC5, CCDC6, ATOSA, PAIP2, TRARG1, LYVE1, ARHGEF12, PDE8B, HS3ST2, GUCY1A2, JDP2, DUSP18, HNRNPA1, GNAI3, OXSR1, PDGFRA, RYK, TNFAIP1, NPAS2, ST8SIA4, PTPRK, ZBTB11, RNF152,
RAB8B, RNF38, SOCS6, ZNF638, RICTOR, FBRSL1, EDEM1, CDS1, ELOVL5, RAB6A, BCAT1, ZNF385A, RAPGEF4, PIK3C2A, YIPF6, SEC61A1, UGT8, MYT1L, PAG1, RABEP1, RTN3, RBM18, RFX3, FAM217B, HS3ST3B1,
CA2, TCF19, NUDT10, BPNT2, DAZAP1, ORC2, DPP6, FAM171B, CACNA1I, RANBP10, SOX5, GLIPR2, ZMIZ2, PRKAR2B, PDYN, YPEL2, RIMS4, DNAJC13, TPCN1, TSPAN5, NEUROD4, DCUN1D1, GNAO1, THTPA, PLXDC2,
PDE7A, ACSL1, CNTNAP2, LMLN, SLC39A1, APH1B, MBLAC2, KLHDC10, BIVM, RNF19B, COL1A1, MEGF9, RIPOR2, LASP1, OTX2, RER1, CELF6, PBX2, SENP1, PPP2R2A, MBNL2, IKZF1, SDC2, RELN, NAV3,
UBR3, CCN2, TMEM156, UBE2G1, SETBP1, LHX9, MAN2A1, EGLN3, ROBO1, TXLNG, NRXN1, CCDC24, POMGNT1, ZNF831, SIK2, NACC1, SEMA6A, LGR4, GSKIP, PEX5L, SORCS1, ELL2, SCAI, CADM2, PCNP,
CNOT7, AKIRIN1, C5orf15, KCND1, PHAF1, PTPRM, RRP1B, CERT1, CDCA7L, SLC18A2, FRZB, CLK3, STXBP1, TBC1D8B, RP11-47I22.4, DCUN1D4, DNAAF9, RAP1GAP, EIF5A2, PUM2, MAGI2, PPP2R2C, KIF2A, ABCD2, DPF3,
EIF3J, C11orf87, UBE2E2, HOXD10, CTTNBP2NL, LRRC55, SLC16A10, WNT2B, ADGRB3, RLIM, RIMBP2, VSIG8, ELMO1, UBE2V2, HS6ST3, GALNT13, GDE1, GHITM, SATB2, TP53INP1, PIK3R1, HOXB3, PPP4R2, MID2, FHOD3,
MINAR1, GPRC5B, OTUD7B, LHX1, DDX21, MSI2, CSMD3, PHF20, COA5, KLHL13, TOX3, SERINC5, YWHAZ, DBNDD1, HCFC1, AFAP1L1, CHFR, DERL2, SNX18, CDC20B, TMEM150C, CALN1, KLHL11, SERTAD2, SLAIN2,
GSX2, GPR153, MME, NEURL4, MRGBP, GFPT1, KIF21B, TMEM132B, PCDH8, SLC35F1, KGD4, MARCKS, NUMB, USP32, SCN2B, PURB, AFF4, GRAMD4, ADO, DUSP5, SYS1, RNF149, AC010441.1, SRGAP2, L3MBTL4,
DKK2, SERBP1, SPRED2, ZC4H2, FYCO1, PAN3, WDR26, GDPD5, INHBB, SLCO5A1, GJA1, ERC2, KLHL23, FCHO2, PHF24, TMEM178A, CHM, SASH1, ROBO2, KCTD16, LRRFIP1, MCC, RASSF5, MYO16, AP3M1,
MAFG, RUNX2, CBX7, ZFX, BBX, ZRANB1, TRIM9, SEPHS1, NRAS, DIRAS2

Score weaker than -0.2, or not scored (536):
ABCG4, ABI2, ABL2, ABLIM3, ACO1, ACSL6, ADAM10, ADARB1, ADCY9, ADGRG6, ADGRL1, ADGRL3, ADRB1, AFF1, AGO1, AGO3, AGPAT3, AHSA2P, AJAP1, AK4, AL021546.6, ALG6, AMMECR1, ANK1, ANKRD13B,
ANKRD27, ANKRD52, ANKS1B, AP2A1, APEX1, ARHGAP17, ARHGAP32, ARHGAP5, ARL3, ARL5B, ARPP19, ARRB1, ASAP1, ASIC1, ASPNAT, ASXL3, ATP8B4, ATRN, ATRX, ATXN1, ATXN2, AZIN1, BAHD1, BAZ2B, BCL11B,
BCLAF3, BDP1, BICDL1, BIRC6, BLTP3B, BRPF3, BSN, C1orf21, C1orf35, CAB39L, CABLES1, CACNA1G, CACNB4, CACUL1, CALM1, CAMKK2, CASK, CASKIN1, CBL, CBLB, CBX5, CBX8, CC2D1B, CCDC144A, CCDC177,
CCDC88A, CCNK, CCP110, CDC42BPA, CDC73, CDH4, CDK8, CDR1, CELF1, CELF5, CENPB, CEP85L, CEP97, CGGBP1, CHD6, CHL1, CILK1, CLASP2, CLCN3, CLCN5, CLVS1, CNN1, CNNM2, CNOT2, CNOT6L,
CNTN1, CNTNAP5, COPS7B, CPEB2, CREB1, CRKL, CRTAP, CSNK2A1, CTDSPL, CUL3, CYB5D1, CYP7B1, DAAM1, DACH1, DAGLA, DBN1, DCP2, DCUN1D5, DDX5, DDX6, DESI2, DIRAS1, DKK3, DLST, DNAJA4,
DNAJC27, DNAL1, DNMT3A, DOCK7, DOCK9, DPF1, DPP9, DPY19L3, DST, EBF1, EFNB2, ELFN2, ELK4, EPB41L1, EPHA5, EPHA7, ERBB4, ERMP1, ERN1, ETFBKMT, ETNK1, EXD2, EXTL3, FAM78A, FAM81A,
FAT3, FBN2, FBXO41, FCHSD2, FGF12, FIGN, FLRT2, FOXN3, FOXP2, FRMD4A, FRMD4B, FRMPD4, FUBP1, GABPA, GABRB3, GALNT1, GAPVD1, GATC, GDAP2, GDI1, GFRA1, GINS2, GMEB1, GNA13, GNB1,
GNG4, GNPTG, GOLGA7, GPD1L, GPR137C, GPR83, GPR85, GRIA2, GRIK2, GRIK3, GRIN2B, GRK3, GRM1, GSK3B, HCN4, HECTD3, HIC2, HIVEP2, HIVEP3, HMGB1, HOXA10, HOXD4, HP1BP3, HRAS, HYCC1,
INSIG1, IPMK, ISCA2, ISLR2, JADE2, JAG1, JAKMIP2, JAKMIP3, KANSL1, KCNA1, KCNB1, KCNC2, KCND2, KCNE1, KCNH1, KCNH5, KCNK2, KCNN3, KCNQ3, KCNQ4, KCNQ5, KDM2A, KDM3B, KDM5A, KHNYN,
KIAA1549, KIF13A, KIF3C, KLF3, KLF8, KLHL18, KMT2A, KPNA1, KPNA4, KRIT1, KRTAP3-3, LAMP2, LCORL, LDLRAD4, LGALSL, LIFR, LIN7A, LIPG, LNPEP, LPP, LRCH1, LRIG3, LRP1B, LRRC7, MALSU1,
MAP3K2, MAPK1IP1L, MAPK8IP3, MARK1, MARK2, MBD5, MECP2, MED1, MED12L, MEF2C, MEF2D, MEMO1, MEPCE, METTL24, MFHAS1, MIDEAS, MLLT3, MOGAT3, MPPED2, MPRIP, MTHFSD, MTURN, MYSM1, NAA15, NAB1,
NAGS, NBEA, NDRG4, NEXMIF, NFATC1, NFE2L1, NFIX, NMNAT3, NOL4L, NR1D2, NSRP1, NUFIP2, NUMBL, NUP42, NXF1, NXT2, ORC5, OTUB2, PALS2, PARP8, PAX2, PAX5, PCDH1, PCDH17, PCDH9,
PCDHA1, PCDHA10, PCDHA11, PCDHA12, PCDHA13, PCDHA2, PCDHA3, PCDHA4, PCDHA5, PCDHA6, PCDHA7, PCDHA8, PCDHA9, PCDHAC1, PCDHAC2, PCDHB16, PCGF2, PDE12, PDE3A, PDZD4, PGM2L1, PHC3, PHF6, PHYH, PI4K2A,
PIAS1, PIGH, PJVK, PKP4, PLCXD3, PLEKHA3, PLEKHG1, PLXNA2, PLXNA4, PLXND1, POLH, POLR2C, POPDC1, POU2F1, POU3F2, POU3F3, PPARGC1A, PPIG, PPME1, PPP1R26, PPP6C, PRKCE, PRLR, PROX1, PRRG3,
PSD2, PSD3, PSMC2, PSME4, PTCHD1, PTPA, PTPN11, PTPRG, PTPRR, PTPRT, PTRH2, PUM1, PXN, QSER1, RAB1A, RAB30, RAD51L3-RFFL, RAD52, RALGAPA2, RAP1GDS1, RAPGEF2, RARA, RASAL2, RBBP7, RBPJ,
RCOR1, REPS2, RFFL, RGS20, RHOQ, RIMS1, RIMS3, RORA, RP11-315D16.2, RPA3, RPP14, RPS9, RRP8, RSBN1, RUNX1T1, SALL3, SAMD8, SAMTOR, SCAMP5, SCN1A, SCN8A, SCRT2, SEC14L1, SEMA5A, SEMA6B,
SENP2, SENP5, SESN3, SETD7, SFMBT2, SFXN5, SGCD, SGSM1, SH3BP4, SH3GL1, SHC1, SHC3, SHISA7, SHISA9, SHMT1, SIAE, SKI, SKIL, SLAIN1, SLC22A23, SLC25A16, SLC38A9, SLC39A14, SLC45A3, SLC5A3,
SLC6A6, SLF2, SLIT2, SLITRK6, SLK, SMG7, SNAPC5, SNCB, SNTG1, SNX12, SNX13, SOCS4, SOCS5, SORBS1, SOX11, SOX6, SP1, SPAG9, SPAST, SPECC1L, SRCIN1, SREK1, SREK1IP1, SRP72, SRPX2,
SRSF10, SSH1, ST18, STEAP3, STK38, STX1B, STXBP4, STYX, SUPT3H, SV2B, SYNE1, SYNGR1, SYT1, TANC2, TAOK3, TBC1D12, TBX15, TBX20, TCF20, TCF4, TDP1, TEAD1, TENM3, TGIF2, THOC2,
THRB, TMEM127, TMEM184A, TMEM185B, TMEM33, TMEM68, TMTC2, TNIK, TP53INP2, TPM3, TRHDE, TRIO, TRIP12, TRMO, TSPAN9, TSR1, TTYH3, UBE2J1, UBE3A, UBTD1, UNC13A, USP31, USP45, USP49, USP6,
USP9X, VIRMA, VPS13B, VXN, WDR44, WDR47, WDR48, WDR55, WIPF2, WIPI2, XKR4, XKR7, XPO5, XRCC5, YY1, ZBTB10, ZBTB16, ZBTB20, ZBTB34, ZBTB39, ZC3H12B, ZDHHC18, ZDHHC2, ZDHHC23, ZDHHC8,
ZFHX2, ZFP91, ZFYVE26, ZIC5, ZKSCAN1, ZMIZ1, ZNF236, ZNF280C, ZNF697, ZNFX1, ZXDA

microRNA family: miR-218-5p (seed UGUGCUU)
Members: hsa-miR-218-5p UUGUGCUUGAUCUAACCAUGU
